Organism: Caenorhabditis elegans
Source: Alliance of Genome Resources disease annotations
Evidence codes: IEA electronic annotation

Associated genes (1):
- hars-1 (Histidine--tRNA ligase): implicated via orthology, IEA based on HARS1 (Hsa), HTS1 (Sce)

Disease: Usher syndrome type 3B
An Usher syndrome type 3 that has material basis in homozygous mutation in the HARS gene on chromosome 5q31.
Identifier: DOID:0110842
Synonyms: USH3B; Usher Syndrome, Type IIIB
Parent terms: is a Usher syndrome type 3
